Organism: Schizosaccharomyces pombe
Source: Gene Ontology annotations
Aspect: biological process
Evidence codes: IBA biological aspect of ancestor

Genes annotated directly (1):
- sur2 (sphingosine hydroxylase/sphingolipid delta-4 desaturase Sur2): involved in, IBA

Further genes annotated to more specific terms (6):
dsd1, lcb1, lcb2, lcb4, sac11, sac12

GO term: sphingoid biosynthetic process
The chemical reactions and pathways resulting in the formation of sphingoids, any of a class of compounds comprising sphinganine and its homologues and stereoisomers, and derivatives of these compounds.
Identifier: GO:0046520
Synonyms: sphingoid anabolism; sphingoid biosynthesis; sphingoid formation; sphingoid synthesis
Parent terms: is a sphingolipid biosynthetic process; is a sphingoid metabolic process
Child terms with annotated genes: sphingosine biosynthetic process (6)
